# neurodevelopmental disorder with microcephaly, cortical malformations, and spasticity

Organism: Danio rerio
Source: Alliance of Genome Resources disease annotations
Evidence codes: IEA electronic annotation

An autosomal recessive intellectual developmental disorder characterized by developmental delay, microcephaly, impaired speech and ambulation, epilepsy, and cortical malformations, with a relatively wide spectrum of severity ranging from early death to intellectual disability with mild motor impairment, that has material basis in homozygous or compound heterozygous mutation in the TMX2 gene on chromosome 11q12.

Associated genes (2):
- tmx2a (thioredoxin-related transmembrane protein 2a): implicated via orthology, IEA based on TMX2 (Hsa)
- tmx2b (thioredoxin-related transmembrane protein 2b): implicated via orthology, IEA based on TMX2 (Hsa)

Identifier: DOID:0070832
Synonyms: NEDMCMS; VANDERVORE-SCHOT SYNDROME
Parent terms: is a autosomal recessive intellectual developmental disorder; is a microcephaly; is a Muscle Spasticity
